# MP_ABSENT_OUTER_HAIR_CELL_STEREOCILIA

Organism: Mus musculus
Source: MSigDB 2026.2.Mm, Mammalian Phenotype Ontology

complete absence of the nonmotile, actin-filled specialized microvilli (stereocilia) which are normally arrayed on cochlear outer hair cells

Members (9):
Msrb3, Cdh23, Wfs1, Cacna1d, Atp2b2, Cldn14, Gfi1, Pou4f3, Kcne1

Exact source: MP:0004530
